Gene set: MP_DECREASED_DOUBLE_POSITIVE_T_CELL_NUMBER
Species: Mus musculus
Database: MSigDB 2026.2.Mm, Mammalian Phenotype Ontology
Description: less than the expected number of the subset of T cells found in the thymus that express both CD4 and CD8
Exact source: MP:0005092

Members (105):
Aff1, Arid5b, Asah1, Atm, Bcl10, Bcl11b, Bcl2, Bcl2l11, Bhlhe40, Bmi1, Cacnb4, Cbfb, Ccnd3, Ccr9, Cd247, Cd3e, Cd4, Cd40lg, Cd5, Cd79a, Cdk6, Col10a1, Copa, Ctla4, Ctsd,
Cux1, Cxcr4, Dck, Dclre1c, Dnajc11, Dnmt3b, Dsg3, E2f1, E2f4, Ewsr1, Fos, Foxn1, Foxp3, Hax1, Hivep3, Htra2, Ikzf1, Il2, Il2rb, Il2rg, Il6st, Il7r, Kitl, Kmt2e, Lama2,
Lat, Lck, Lcp2, Lig4, Lrrc8a, Mdm2, Msi2, Mtor, Ncaph2, Nckap1l, Nfatc1, Nfkb2, Nfkbia, Nlk, Parl, Pax1, Pdia6, Phf20, Pla2g6, Pnp, Pole3, Polg, Prkch, Prkdc, Psme3,
Ptcra, Ptpn2, Ptprc, Rag1, Rag2, Rela, Rhoh, Rnf8, Rorc, Ruvbl2, Sash3, Sgpl1, Sirt6, Slc39a3, Spi1, St14, Stk17b, Tcf12, Tcf3, Tcf7, Tdp2, Tle4, Tpp2, Traf2, Traf3,
Twsg1, Vav1, Was, Zbtb1, Zeb1
